# 15755681-Table3

Organism: Homo sapiens
Source: Harmonizome dataset GeneSigDB Published Gene Signatures
Set type: PubMedID
Association: gene-PubMedID associations by PubMedID of publication reporting gene signature
Measurement: association by data aggregation

Genes (30):
- ZNF354A (zinc finger protein 354A)
- CDC42 (cell division cycle 42)
- PRKDC (protein kinase, DNA-activated, catalytic subunit)
- MXD1 (MAX dimerization protein 1)
- CR2 (complement C3d receptor 2)
- RIPK2 (receptor interacting serine/threonine kinase 2)
- RPA1 (replication protein A1)
- CHST4 (carbohydrate sulfotransferase 4)
- RGS14 (regulator of G protein signaling 14)
- E2F5 (E2F transcription factor 5)
- HSPA1L (heat shock protein family A (Hsp70) member 1 like)
- GZMA (granzyme A)
- CDC25B (cell division cycle 25B)
- CXCL2 (C-X-C motif chemokine ligand 2)
- ICAM1 (intercellular adhesion molecule 1)
- EGF (epidermal growth factor)
- DAXX (death domain associated protein)
- NFATC3 (nuclear factor of activated T cells 3)
- BAG4 (BAG cochaperone 4)
- NPRL2 (NPR2 like, GATOR1 complex subunit)
- RAB29 (RAB29, member RAS oncogene family)
- AKAP11 (A-kinase anchoring protein 11)
- HLTF (helicase like transcription factor)
- RASSF1 (Ras association domain family member 1)
- TOP2A (DNA topoisomerase II alpha)
- BCL2 (BCL2 apoptosis regulator)
- POLR2H (RNA polymerase II, I and III subunit H)
- RBBP4 (RB binding protein 4, chromatin remodeling factor)
- COX15 (cytochrome c oxidase assembly factor COX15)
- IL1R2 (interleukin 1 receptor type 2)

Study: PMID:15755681
Link: http://genesigdb.org/genesigdb/signaturedetail.jsp?signatureId=15755681-Table3
